Compound: BIX-01294
Species: Homo sapiens
Database: DGIdb

Targets (8):
- EHMT1 (euchromatic histone lysine methyltransferase 1): inhibitor; GuideToPharmacology
- FEN1 (flap structure-specific endonuclease 1): DTC
- ATXN2 (ataxin 2): DTC
- SMAD3 (SMAD family member 3): DTC
- MTOR (mechanistic target of rapamycin kinase): DTC
- IDH1 (isocitrate dehydrogenase (NADP(+)) 1): DTC
- EHMT2 (euchromatic histone lysine methyltransferase 2): inhibitor; GuideToPharmacology
- ATAD5 (ATPase family AAA domain containing 5): DTC
